TG(20:0/18:3(6Z,9Z,12Z)/18:2(9Z,12Z))
Homo sapiens, Harmonizome dataset HMDB Metabolites of Enzymes

Link: http://www.hmdb.ca/metabolites/HMDB45904
Set type: metabolite
Association: protein-metabolite associations by manual literature curation
Measurement: association by literature curation

Genes (34):
APOA1 APOA4 APOA5 APOB APOC3 APOE CD36 CEL CES1 CETP CPT1A CPT1B CPT2 DGAT1 DGAT2 LIPA LIPC LIPE LIPF LIPG LPL MGLL MOGAT1 MOGAT2 MOGAT3
MTTP P4HB PLB1 PNLIP PNLIPRP1 PNLIPRP2 PNPLA3 PNPLA4 SLC27A1
